# hsa-miR-15a-3p

Organism: Homo sapiens
Source: Harmonizome dataset MiRTarBase microRNA Targets
Set type: microRNA
Association: target gene-microRNA associations from low-throughput or high-throughput microRNA targeting studies
Measurement: association by data aggregation

Genes (7):
DHX57, RSPO2, MT-ND4L, TFAM, RASAL2, CNOT6, LEPROTL1

Link: http://mirtarbase.mbc.nctu.edu.tw/php/detail.php?mirtid=MIRT038981
